Gene group: Actins (ACT)
Species: Drosophila melanogaster
Database: FlyBase gene groups
Identifier: FBgg0000184
Parent terms: subgroup of Atpases (ATPASE)

Members (6):
- Act57B (Actin 57B)
- Act87E (Actin 87E)
- Act79B (Actin 79B)
- Act42A (Actin 42A)
- Act88F (Actin 88F)
- Act5C (Actin 5C)
